Organism: Homo sapiens
Source: Harmonizome dataset GO Biological Process Annotations 2015
Set type: biological process

Genes (515):
A2M, ABR, ACE2, ACOD1, ACP5, ADA, ADAM8, ADAMTS12, ADAR, ADCYAP1, ADIPOQ, ADORA1, ADORA2B, ADORA3, AGT, AGTR1, AHSG, AIM2, ANKRD17, ANKRD42, AP1B1, AP1G1, AP1M1, AP1M2, AP1S1,
AP1S2, AP1S3, AP2A1, AP2A2, AP2B1, AP2M1, AP2S1, APCS, APOA1, APOBEC3F, APOBEC3G, APOD, APOE, ARF1, ARRB2, ASH1L, ATF1, ATF2, ATP6V1H, B2M, BCL10, BCL6, BCR, BIRC2, BIRC3,
BRD4, BTK, C1QBP, C1QTNF12, C1QTNF3, C2, C3, C4BPA, C4BPB, C5, C6, C7, C8A, C8B, C8G, C9, CACTIN, CADM1, CALCA, CALCRL, CARD9, CASP1, CASP12, CASP4, CASP5,
CASP8, CCL24, CCL3, CCL5, CCR2, CCR7, CD14, CD1D, CD226, CD247, CD276, CD28, CD36, CD37, CD4, CD46, CD47, CD55, CD59, CD86, CD8B, CDC37, CDK1, CFB, CFH,
CFI, CFP, CGAS, CHID1, CHUK, CLEC7A, CLOCK, CMA1, CNPY3, CNR1, CNR2, COCH, COLEC12, CR1, CREB1, CREB3L3, CRH, CRTAM, CTSB, CTSK, CTSL, CTSS, CX3CL1, CYLD, DDX60,
DHX58, DMBT1, DOCK2, DUOXA1, DUOXA2, DUSP10, DUSP3, DUSP4, DUSP6, DUSP7, EDNRA, EDNRB, EGFR, EIF2AK2, ELANE, ELK1, ELMO1, ELMOD2, ERAP1, EREG, F12, F2RL1, FABP4, FADD, FCER1A,
FCER1G, FCN1, FEM1A, FFAR2, FFAR3, FFAR4, FGR, FOS, FOXF1, FOXP1, FOXP3, FYN, GATA3, GBA1, GGT1, GHRL, GHSR, GJA1, GPER1, GPRC5B, GPX1, GPX2, GPX4, GSTP1, HCK,
HERC5, HLA-E, HPX, HSP90AB1, HSP90B1, HSPD1, HTRA1, HYAL2, IDO1, IER3, IFI16, IFIH1, IFIT1, IFNA10, IFNA14, IFNA16, IFNA17, IFNA2, IFNA21, IFNA4, IFNA5, IFNA6, IFNA7, IFNA8, IFNAR1,
IFNAR2, IFNB1, IFNG, IFNGR1, IFNGR2, IFNK, IFNLR1, IFT54, IKBKB, IKBKE, IKBKG, IL10, IL12A, IL12B, IL12RB1, IL15, IL17A, IL17B, IL17C, IL17F, IL17RA, IL17RC, IL18, IL1B, IL1R1,
IL2, IL20, IL20RB, IL21, IL22RA2, IL23A, IL23R, IL27, IL2RA, IL33, IL33R, IL36R, IL4, IL6, IL6ST, INS, IRAK1, IRAK2, IRAK3, IRAK4, IRF1, IRF3, IRF7, ISL1, ITCH,
ITGA2, ITGAM, ITGB2, JAK1, JAK2, JUN, KLF4, KLKB1, KRT1, LAG3, LAMP1, LBP, LCK, LGMN, LILRB1, LSM14A, LTA, LY96, LYN, MAP2K1, MAP2K2, MAP2K3, MAP2K4, MAP2K6, MAP2K7,
MAP3K1, MAP3K7, MAPK1, MAPK10, MAPK11, MAPK13, MAPK14, MAPK3, MAPK7, MAPK8, MAPK9, MAPKAPK2, MAPKAPK3, MARCO, MAS1, MAVS, MED1, MEF2A, MEF2C, MEFV, METRNL, MGLL, MICA, MICB, MMP2,
MMP26, MTA1, MUL1, MVK, MYD88, MYO1F, NCR1, NCR3, NDFIP1, NECTIN2, NFKB1, NFKB2, NFKBIA, NFKBIB, NLRC4, NLRC5, NLRP1, NLRP12, NLRP3, NLRP6, NLRX1, NOD1, NOD2, NPY5R, NR1D2,
NR1H2, NR1H3, NT5E, OSM, OSMR, OTULIN, PACS1, PAK2, PARK7, PARP9, PBK, PCBP2, PDE2A, PELI1, PELI2, PER1, PGLYRP1, PGLYRP2, PGLYRP3, PGLYRP4, PIAS1, PIK3AP1, PIK3C3, PIK3CG, PIK3R4,
PIK3R6, PLA2G2A, PLA2G7, PLSCR1, PM20D1, POLR3B, POLR3C, POLR3D, POLR3F, POLR3G, PPARD, PPARG, PPM1B, PPP2R5D, PRKCA, PRKCD, PRKCE, PROS1, PSMA6, PSMB4, PTGER3, PTGER4, PTGIS, PTGS2, PTPN1,
PTPN11, PTPN2, PTPN22, PTPN6, PVR, PYCARD, RABGEF1, RAC1, REG3G, RELA, RFTN1, RHBDD3, RIGI, RIPK1, RIPK2, RIPK3, RNF135, RNF216, RORA, RPS19, RPS27A, RPS6KA1, RPS6KA2, RPS6KA3, RPS6KA5,
S100A12, S100A14, S100A8, S100A9, SAA1, SAMHD1, SARM1, SBNO2, SCGB1A1, SELE, SELENOS, SEMA7A, SERPINB4, SERPINB9, SERPINC1, SERPINE1, SERPINF1, SERPING1, SETD6, SH2D1A, SH2D1B, SHARPIN, SHPK, SIN3A, SIRT2,
SLC25A6, SLC7A2, SMAD3, SMURF1, SNX4, SNX6, SOCS1, SOCS3, STAT1, STAT2, STAT5A, STAT5B, STING1, STK39, SUMO1, SUSD4, TAB1, TAB2, TAB3, TAC1, TANK, TARBP2, TBC1D23, TBK1, TEK,
TFF2, TGFB1, TGM2, TICAM1, TIPE2, TIRAP, TKFC, TLR1, TLR10, TLR2, TLR3, TLR4, TLR5, TLR6, TLR7, TLR8, TLR9, TNF, TNFAIP3, TNFAIP6, TNFRSF11A, TNFRSF1A, TNFRSF1B, TNFSF11, TNFSF4,
TNIP1, TNIP2, TNIP3, TRAF3, TRAF3IP2, TRAF6, TRAFD1, TRIL, TRIM15, TRIM38, TRIM5, TSPAN32, TSPAN6, TXK, TYK2, TYRO3, UACA, UBA52, UBB, UBC, UBE2D1, UBE2D2, UBE2D3, UBE2N, UCN,
UNC93B1, USP17L2, USP18, VAMP2, VAMP3, VAMP7, VAMP8, VTN, WNT5A, XCL1, XIAP, ZBP1, ZFP36, ZP3, ZYX

Gene list: regulation of defense response
Any process that modulates the frequency, rate or extent of a defense response. (Gene Ontology, GO_0031347)
Link: http://amigo.geneontology.org/amigo/term/GO:0031347
